Organism: Canis lupus familiaris
Source: Gene Ontology annotations
Aspect: biological process
Evidence codes: IEA electronic annotation

Genes annotated directly: involved in, IEA (5):
- PEX2 (peroxisomal biogenesis factor 2)
- PEX6 (peroxisomal biogenesis factor 6)
- PEX1 (peroxisomal biogenesis factor 1)
- PEX10 (peroxisomal biogenesis factor 10)
- PEX12 (peroxisomal biogenesis factor 12)

GO term: protein import into peroxisome matrix, receptor recycling
The process in which peroxisome targeting sequence receptors dissociates from cargo proteins and are returned to the cytosol.
Identifier: GO:0016562
Synonyms: peroxisome matrix protein import, receptor recycling; protein transport into peroxisome matrix, receptor recycling; receptor recycling during peroxisome matrix protein import; receptor recycling during protein import into peroxisome matrix; receptor recycling during protein transport into peroxisome matrix
Parent terms: is a receptor recycling; part of protein import into peroxisome matrix
